congenital syphilis
Homo sapiens, Harmonizome dataset DISEASES Text-mining Gene-Disease Association Evidence Scores

A syphilis that results_in a multisystem infection in the fetus via the placenta. (Human Disease Ontology, DOID_9856)

Set type: disease
Association: gene-disease associations from automated text-mining of biomedical literature
Measurement: association by text-mining

Genes (18):
- EXTL3 (exostosin like glycosyltransferase 3)
- IKBKG (inhibitor of nuclear factor kappa B kinase regulatory subunit gamma)
- PRSS21 (serine protease 21)
- TES (testin LIM domain protein)
- DCPS (decapping enzyme, scavenger)
- SLC25A13 (solute carrier family 25 member 13)
- GALK1 (galactokinase 1)
- NCR3 (natural cytotoxicity triggering receptor 3)
- PRRC2A (proline rich coiled-coil 2A)
- SLC25A16 (solute carrier family 25 member 16)
- RRM1 (ribonucleotide reductase catalytic subunit M1)
- WDFY2 (WD repeat and FYVE domain containing 2)
- CXCL13 (C-X-C motif chemokine ligand 13)
- ABO (ABO, alpha 1-3-N-acetylgalactosaminyltransferase and alpha 1-3-galactosyltransferase)
- IRF6 (interferon regulatory factor 6)
- PER1 (period circadian regulator 1)
- LCK (LCK proto-oncogene, Src family tyrosine kinase)
- G6PD (glucose-6-phosphate dehydrogenase)
